Organism: Homo sapiens
Source: Harmonizome dataset GO Molecular Function Annotations 2025
Set type: molecular function
Association: gene-molecular function associations from curated gene annotations
Measurement: association by literature curation

Genes (17):
RAD51D, FANCM, RAD51B, HMGB2, MSH6, HMGB1, XRCC3, RAD51C, WRN, MEN1, HMGB3, GEN1, MSH2, YY1, XRCC2, ABL1, BLM

Set: four-way junction DNA binding
Interacting selectively and non-covalently with DNA containing four-way junctions, also known as Holliday junctions, a structure where two DNA double strands are held together by reciprocal exchange of two of the four strands, one strand each from the two original helices. (Gene Ontology, GO_0000400)
Link: http://amigo.geneontology.org/amigo/term/GO:0000400
